Set: somite 27
Species: Danio rerio
Database: FishEnrichr library Phenotype GeneRIF Predicted zscore
Set type: genes predicted for the term from their co-expression with genes already linked to it

Genes (89):
adgra2, angptl2b, atp1a2a, cav1, cav3, cavin1b, cdh2, chrnd, cmlc1, col11a2, col12a1b, col18a1a, col1a1a, col1a1b, col4a5, col4a6, creb3l2, dmd, dtnba, dusp6, fbn3, fgfr2, flncb, foxo4, gas6,
gpib, hspb7, il6st, itgav, itgb1a, jam3b, kank2, kcnh6a, lama5, lrp5, lrrc39, ltbp3, lum, macf1a, mcamb, mdka, mef2ca, meis1b, mmp14a, mmp14b, mmp2, msrb3, mybpc2b, myh10, mylk3,
myo18aa, myo18ab, myo1cb, myo1ea, ngs, nkx2-5, notch1b, nppa, ntn2, pgk1, plxnb2a.1, popdc2, ppp2r3a, ptch2, rnf207b, rock2a, smad1, smyd1b, smyhc1, sparc, sptan1, stac3, styxl2, svep1, tbx20,
tbx5a, tgfb2, tgfb3, thbs4b, tnnt2a, tp63, trim63a, unc45b, vclb, vdac2, vgll4b, wnk1b, zbtb4, zeb1b
